M710
Homo sapiens, Probes & Drugs

Targets (5):
- ALDH1A1 (aldehyde dehydrogenase 1 family member A1): biochemical pActivity 4.6
- ALOX15 (arachidonate 15-lipoxygenase): biochemical pActivity 4.6
- HSD17B10 (hydroxysteroid 17-beta dehydrogenase 10): biochemical pActivity 5.5
- RORC (RAR related orphan receptor C): biochemical pActivity 4.47
- TSHR (thyroid stimulating hormone receptor): biochemical pActivity 5.3
